fatty acid omega-1 hydroxylase activity
Canis lupus familiaris, Gene Ontology annotations

Catalysis of the reaction: an (omega-1)-ethyl fatty acid + O2 + reduced [NADPH--hemoprotein reductase] = an (omega-1)-hydroxy fatty acid + H+ + H2O + oxidized [NADPH--hemoprotein reductase].

Identifier: GO:0120502
Parent terms: is a oxidoreductase activity, acting on paired donors, with incorporation or reduction of molecular oxygen, reduced flavin or flavoprotein as one donor, and incorporation of one atom of oxygen
Child terms with annotated genes: long-chain fatty acid omega-1 hydroxylase activity (2); medium-chain fatty acid omega-1 hydroxylase activity (1)
Aspect: molecular function
Evidence codes: IEA electronic annotation

Genes annotated directly (3):
- CYP1A1 (cytochrome P450 family 1 subfamily A member 1): enables, IEA
- CYP2E1 (cytochrome P450 family 2 subfamily E member 1): enables, IEA
- CYP1A2 (cytochrome P450 family 1 subfamily A member 2): enables, IEA

Further genes annotated to more specific terms (1):
- CYP4B1 (cytochrome P450 family 4 subfamily B member 1)
